GO term: response to antibiotic
Species: Aspergillus nidulans FGSC A4
Database: Gene Ontology annotations
Description: Any process that results in a change in state or activity of a cell or an organism (in terms of movement, secretion, enzyme production, gene expression, etc.) as a result of an antibiotic stimulus. An antibiotic is a chemical substance produced by a microorganism which has the capacity to inhibit the growth of or to kill other microorganisms.
Identifier: GO:0046677
Parent terms: is a response to chemical
Aspect: biological process
Evidence codes: IEA electronic annotation

Genes annotated directly (1):
- ANIA_04105 (putative erythromycin esterase): involved in, IEA
